Organism: Mus musculus
Source: miEAA, miRTarBase mature

microRNAs (3):
- mmu-miR-340-5p
- mmu-miR-26a-5p
- mmu-miR-9-5p

microRNA set: Vbp1
